Cell cycle regulatory protein, Spy1
Homo sapiens, Harmonizome dataset InterPro Predicted Protein Domain Annotations

Link: https://www.ebi.ac.uk/interpro/entry/IPR020984
Set type: protein domain
Association: protein-protein domain associations by sequence similarity to domain signatures
Measurement: association by computational motif search

Genes (8):
SPDYE2B, SPDYE4, SPDYE1, SPDYE5, SPDYC, SPDYA, SPDYE3, SPDYE2
